Organism: Homo sapiens
Source: Rat Genome Database disease ontology annotations
Evidence codes: IAGP association of genotype and phenotype

Genes annotated directly (1):
- NFASC (neurofascin): IAGP from ClinVar; IAGP from OMIM; IAGP from ClinVar PMID:25741868

Disease: Neurodevelopmental Disorder with Central and Peripheral Motor Dysfunction
Neurodevelopmental disorder with central and peripheral motor dysfunction (NEDCPMD) is an autosomal recessive neurologic disorder with a highly variable phenotype. At the severe end of the spectrum, patients may have hypotonia apparent from birth, necessitating mechanical respiration and tube-feeding, and global developmental delay with absence of reaction to touch and no eye contact. At the mild end of the spectrum, patients may present with infantile-onset progressive ataxia and demyelinating peripheral neuropathy. The disorder is caused by mutation in the NFASC gene, which has several neuronal- and glial-specific transcripts. The variable clinical phenotype may be caused by several factors, including the severity of the mutation, the selective involvement of distinct isoforms by pathogenic variants, and the presence of genetic modifiers. NEDCPMD is caused by homozygous mutation in the NFASC gene on chromosome 1q32. (OMIM)
Identifier: DOID:9003193
Synonyms: NEDCPMD; NFASC-RELATED CONDITION
Parent terms: is a autonomic nervous system disease; is a Neurodevelopmental Disorders
